site of double-strand break
Mus musculus, Gene Ontology annotations

A region of a chromosome at which a DNA double-strand break has occurred. DNA damage signaling and repair proteins accumulate at the lesion to respond to the damage and repair the DNA to form a continuous DNA helix.

Identifier: GO:0035861
Synonyms: site of DSB
Parent terms: is a site of DNA damage
Aspect: cellular component
Evidence codes: IBA biological aspect of ancestor; IDA direct assay; IEA electronic annotation; IMP mutant phenotype; ISO sequence orthology; ISS sequence or structural similarity; NAS non-traceable author statement

Genes annotated directly (48):
- Aim2 (absent in melanoma 2): is active in, IDA PMID:27846608
- Aplf (aprataxin and PNKP like factor): is active in, ISS; IBA; ISO | located in, ISO; IEA
- Atf2 (activating transcription factor 2): located in, IMP PMID:15916964; ISS; IEA; ISO
- Brd9 (bromodomain containing 9): is active in, ISO
- Brme1 (break repair meiotic recombinase recruitment factor 1): is active in, IDA PMID:32463460
- Cyren (cell cycle regulator of NHEJ): is active in, IDA PMID:30017584; IBA
- Dmc1 (DNA meiotic recombinase 1): is active in, IDA PMID:30760716; IDA PMID:32463460
- Esco2 (establishment of sister chromatid cohesion N-acetyltransferase 2): located in, IDA PMID:22614755; IDA PMID:22699483
- Fh1 (fumarate hydratase 1): located in, ISO
- H2ax (H2A.X variant histone): is active in, ISO | located in, IDA PMID:22699483; IDA (part of spermatocyte) PMID:23133398; ISO; IEA
- Htatsf1 (HIV TAT specific factor 1): is active in, ISS; IBA; IEA; ISO
- Iffo1 (intermediate filament family orphan 1): is active in, ISO | located in, ISO
- Inip (INTS3 and NABP interacting protein): located in, ISO
- Ints3 (integrator complex subunit 3): located in, IEA; ISO
- Kdm4d (lysine (K)-specific demethylase 4D): located in, IDA PMID:24550317; IEA; ISO PMID:24550317
- Mad2l2 (MAD2 mitotic arrest deficient-like 2): located in, NAS PMID:29656893
- Mdc1 (mediator of DNA damage checkpoint 1): is active in, ISS; IBA; ISO
- Mre11a (MRE11A homolog A, double strand break repair nuclease): is active in, ISS; IBA; ISO | located in, ISS; IEA; ISO
- Nabp1 (nucleic acid binding protein 1): located in, IEA; ISO
- Nabp2 (nucleic acid binding protein 2): located in, IEA; ISO
- Nbn (nibrin): is active in, ISS; ISO | located in, IEA; ISO
- Parp1 (poly (ADP-ribose) polymerase family, member 1): is active in, ISS; ISO | located in, ISO
- Parp3 (poly (ADP-ribose) polymerase family, member 3): is active in, IBA | located in, IDA PMID:21270334; ISO; IEA
- Pnkp (polynucleotide kinase 3'- phosphatase): is active in, IDA PMID:26774286; ISO | located in, IEA
- Rad17 (RAD17 checkpoint clamp loader component): is active in, ISS; IBA; IEA; ISO
- Rad50 (RAD50 double strand break repair protein): is active in, ISS; ISO | located in, ISO
- Rad51 (RAD51 recombinase): is active in, IDA PMID:30760716; IDA PMID:32463460; IDA PMID:39797737; ISO | located in, IEA; ISO PMID:24550317
- Rfwd3 (ring finger and WD repeat domain 3): colocalizes with, IEA; ISO
- Rhno1 (RAD9-HUS1-RAD1 interacting nuclear orphan 1): is active in, ISS; ISO
- Rif1 (replication timing regulatory factor 1): located in, IDA PMID:23306437; IDA PMID:23306439; IMP PMID:23333305; IEA; 1 more
- Rnf168 (ring finger protein 168): is active in, IBA; ISO | located in, ISS; ISO
- Rnf169 (ring finger protein 169): is active in, IBA; ISO | located in, ISS; IEA; ISO
- Rnf8 (ring finger protein 8): is active in, IBA; ISO | located in, ISS; IEA; ISO
- Rpa2 (replication protein A2): colocalizes with, ISS; IEA; ISO | is active in, IBA
- Setmar (SET domain without mariner transposase fusion): located in, ISO
- Shld1 (shieldin complex subunit 1): is active in, IBA | located in, NAS PMID:29656893; IEA; ISO
- Shld2 (shieldin complex subunit 2): is active in, IBA | located in, NAS PMID:29656893; IEA; ISO
- Shld3 (shieldin complex subunit 3): is active in, IBA | located in, NAS PMID:29656893; IEA; ISO
- Sirt7 (sirtuin 7): located in, IMP PMID:27225932; IEA; ISO
- Slf2 (SMC5-SMC6 complex localization factor 2): is active in, IBA | located in, ISS; ISO
- Spo11 (SPO11 initiator of meiotic double stranded breaks): is active in, IDA PMID:11106738
- Tonsl (tonsoku-like, DNA repair protein): is active in, ISS; ISO
- Trp53 (transformation related protein 53): located in, IDA PMID:24550317
- Trp53bp1 (transformation related protein 53 binding protein 1): is active in, IBA; ISO | located in, IDA PMID:23209566; IDA PMID:23333305; IEA; ISO
- Ufl1 (UFM1 specific ligase 1): is active in, ISO | located in, ISS; IEA; ISO
- Uimc1 (ubiquitin interaction motif containing 1): is active in, IBA; ISO
- Xrcc4 (X-ray repair complementing 4): is active in, ISS; ISO | located in, ISO
- Zbtb7a (zinc finger and BTB domain containing 7a): colocalizes with, IDA PMID:26446488

Genes annotated directly: is active in, IBA (9):
- Ddb1 (damage specific DNA binding protein 1)
- Hus1 (HUS1 checkpoint clamp component)
- Polh (polymerase (DNA directed), eta (RAD 30 related))
- Hus1b (HUS1 checkpoint clamp component B)
- Rpa3 (replication protein A3)
- Rad52 (RAD52 homolog, DNA repair protein)
- Rev1 (REV1, DNA directed polymerase)
- Cntd1 (cyclin N-terminal domain containing 1)
- Wdr70 (WD repeat domain 70)

Genes annotated directly: located in, ISS; IEA; ISO (13):
Actr2, Helb, Hells, Lmna, Prpf19, Samhd1, Smarcad1, Smarcal1, Smchd1, Timeless, Vcp, Was, Wrap53

Genes annotated directly: is active in, ISS; IEA; ISO (10):
- Atm (ataxia telangiectasia mutated)
- Brca2 (breast cancer 2, early onset)
- Chd1l (chromodomain helicase DNA binding protein 1-like)
- Dynll1 (dynein light chain LC8-type 1)
- Nhej1 (non-homologous end joining factor 1)
- Poll (polymerase (DNA directed), lambda)
- Polq (polymerase (DNA directed), theta)
- Smarca5 (SNF2 related chromatin remodeling ATPase 5)
- Stk38 (serine/threonine kinase 38)
- Topbp1 (topoisomerase (DNA) II binding protein 1)

Genes annotated directly: is active in, IEA; ISO (11):
Asf1a, Epc1, Kat5, Mbtd1, Mms22l, Peli1, Rad54b, Rad54l, Rbbp8, Rpa1, Sirt6

Genes annotated directly: located in, ISS; ISO (4):
Rad18 Cdkl5 Phf1 Smc5

Genes annotated directly: is active in, IBA | located in, ISS; IEA; ISO (5):
- Cgas (cyclic GMP-AMP synthase)
- Paxx (non-homologous end joining factor)
- Rnf138 (ring finger protein 138)
- Slf1 (SMC5-SMC6 complex localization factor 1)
- Smc6 (structural maintenance of chromosomes 6)

Genes annotated directly: located in, ISS (6):
Arpc5 Actr3 Arpc2 Arpc4 Arpc3 Arpc1a

Complexes and other annotated entities (1):
- Shieldin complex: located in, NAS PMID:29656893
